Organism: Mus musculus
Source: TFLink, small- and large-scale evidence

Targets (1):
- Il10 (interleukin 10)

Transcription factor: Hdac11 (histone deacetylase 11)
